ACE (Homo sapiens): relations recorded in curated interaction databases

ACE interacts with ACSBG1 (IntAct) [PMID 24502978]; ACTB (BioGRID) [PMID 16186248]; AGR2 (BioGRID) [PMID 30575818]; AGT (BioGRID) [PMID 10969042, 15283675, 23056909]; AGTR2 (HPRD) [PMID 11459796]; AHSA1 (IntAct) [PMID 24502978]; AIMP2 (BioGRID) [PMID 35546148]; ATAD2 (IntAct) [PMID 24502978]; BDKRB2 (BioGRID/HPRD) [PMID 10748135, 17077303]; CD247 (IntAct) [PMID 24502978]; CFLAR (IntAct) [PMID 24502978]; COMT (HPRD) [PMID 12729939]; CSNK2A1 (BioGRID) [PMID 16186248]; DDX6 (IntAct) [PMID 26184334]; DHX9 (IntAct) [PMID 24502978]; DNASE1L3 (IntAct) [PMID 24502978]; DNHD1 (IntAct) [PMID 24502978]; EEF1G (IntAct) [PMID 24502978]; EIF5A (IntAct) [PMID 24502978]; EWSR1 (IntAct/BioGRID) [PMID 24502978, 24999758]; H2AZ2 (IntAct) [PMID 24502978]; H4C1 (IntAct) [PMID 24502978]; H4C11 (IntAct) [PMID 24502978]; H4C12 (IntAct) [PMID 24502978]; H4C13 (IntAct) [PMID 24502978].
ACE interacts with H4C14 (IntAct) [PMID 24502978]; H4C15 (IntAct) [PMID 24502978]; H4C16 (IntAct) [PMID 24502978]; H4C2 (IntAct) [PMID 24502978]; H4C3 (IntAct) [PMID 24502978]; H4C4 (IntAct) [PMID 24502978]; H4C5 (IntAct) [PMID 24502978]; H4C6 (IntAct) [PMID 24502978]; H4C8 (IntAct) [PMID 24502978]; H4C9 (IntAct) [PMID 24502978]; HNRNPA3 (IntAct) [PMID 24502978]; HNRNPH1 (IntAct) [PMID 24502978]; HNRNPU (IntAct) [PMID 24502978]; HOOK1 (BioGRID) [PMID 28718761]; IQANK1 (IntAct) [PMID 24502978]; ITGB1 (IntAct) [PMID 22523556]; ITGB5 (IntAct) [PMID 22523556]; LGALS1 (BioGRID) [PMID 33961781]; LMNA (BioGRID) [PMID 22412018]; LRPPRC (IntAct) [PMID 24502978]; MACROH2A1 (IntAct) [PMID 24502978]; METTL9 (BioGRID) [PMID 33961781]; MYH9 (BioGRID) [PMID 16186248]; NAP1L1 (IntAct) [PMID 24502978]; NINL (BioGRID) [PMID 28718761].
ACE interacts with NOLC1 (IntAct) [PMID 24502978]; NUP205 (IntAct) [PMID 24502978]; PLK4 (IntAct/BioGRID) [PMID 24981860]; PWP2 (IntAct) [PMID 24502978]; RAB1A (IntAct) [PMID 24502978]; RALY (IntAct) [PMID 24502978]; RALYL (IntAct) [PMID 24502978]; RIC1 (IntAct) [PMID 24502978]; SLC25A5 (IntAct) [PMID 24502978]; TEX101 (IntAct/BioGRID) [PMID 30097533].
ACE is in a complex with HSPA2 (CORUM) [PMID 26676989]; PDIA6 (CORUM) [PMID 26676989].